# pyrophosphate-dependent phosphofructokinase complex

Organism: Homo sapiens
Source: Harmonizome dataset COMPARTMENTS Text-mining Protein Localization Evidence Scores
Set type: cellular component
Association: protein-cellular component associations from automated text-mining of biomedical literature
Measurement: association by text-mining

Heterodimeric complex that catalyzes the pyrophosphate-dependent phosphorylation of D-fructose 6-phosphate into D-fructose 1,6-bisphosphate. (Gene Ontology, GO_0010316)

Genes (10):
- PFKM (phosphofructokinase, muscle)
- UGDH (UDP-glucose 6-dehydrogenase)
- PFKFB3 (6-phosphofructo-2-kinase/fructose-2,6-biphosphatase 3)
- CR2 (complement C3d receptor 2)
- PFKP (phosphofructokinase, platelet)
- PAPSS1 (3'-phosphoadenosine 5'-phosphosulfate synthase 1)
- PPP1CA (protein phosphatase 1 catalytic subunit alpha)
- SAG (S-antigen visual arrestin)
- RNASE1 (ribonuclease A family member 1, pancreatic)
- HSPD1 (heat shock protein family D (Hsp60) member 1)
